# NONHSAG034984

Organism: Homo sapiens
Source: miEAA, NPInter mature

microRNAs (5):
hsa-miR-214-5p, hsa-miR-103a-2-5p, hsa-miR-330-3p, hsa-miR-31-5p, hsa-miR-136-3p
